# HCC1806

Organism: Homo sapiens
Source: Harmonizome dataset CCLE Cell Line Gene Expression Profiles
Set type: cell line
Association: gene-cell line associations by differential expression of gene across cell lines
Measurement: gene expression by microarray

disease: primary acantholytic squamous cell carcinoma (Cell Line Ontology, CLO_0003644)

High expression (299):
CDH18, RPL3L, ZSCAN22, CCNB3, LVRN, CWC22, ZNF324, MZF1, ZNF274, TRIM28, ZNF544, CRELD1, CHMP2A, ZNF584, KIF20A, A1BG, ADIRF, MED19, GARIN5A, DUOXA1, PLEKHF1, A1BG-AS1, AGBL5, PRKRA, PTK2,
FBXO3, COX4I2, CCN6, NRBP1, ZNF446, TRIM44, ATL2, STRN, PDLIM1, CENPA, NHLRC3, TMEM214, ZNF418, TPX2, LOC100128840, SPMIP5, MIR205, FTHL17, CYFIP1, RASGEF1A, CIT, ERVFRD-1, RNF149, COPB1, PLD2,
OLR1, SPMIP8, EPB41L1, ATRAID, DVL3, ZNF8, USP47, ZNF473CR, WNT10A, TNK1, FMO2, TNRC18, NDUFAF7, UBE2M, ZNF329, TRIM29, PTH2R, HADHB, CLDN8, ZNF440, KIF13A, GRIN3B, LAMB4, DDX6, DHX57,
ZNF221, VIT, EIF2AK2, ACADVL, POP4, PRCP, KBTBD3, PKD1L1, SIGLEC16, BTN3A1, COX6B2, CEP112, CHID1, LOC100506929, ZNF606, HEATR5B, THUMPD2, TRIM17, CNTROB, BTBD10, MKI67, DDX53, SLC4A1AP, FRMD8P1, ZNF12,
GLUD1, SOX15, PLCD1, PANX3, TSG101, XDH, ADHFE1, STAG1, KRT13, MINK1, FLNB-AS1, NTN5, SPSB3, KRT4, MIR205HG, SUPT7L, PDHX, RYR1, URI1, CAPN1, CRTC1, TMEM52B, SLC48A1, ARCN1, IFT172,
CLCA4, PRKD2, MEGF6, PAX6, FAM181B, PNKP, PIK3C2A, MSLN, UBE3A, PHF2P1, HCG27, CAT, SDHD, MDS2, KANK3, TROAP, TLR3, TAF2, IL20RB, LHPP, OST4, ZNF155, BEND7, EHF, KIAA0753,
CLXN, ZNF488, PRKCZ, ZNF615, IQCE, TRDN, GPRIN2, BAIAP3, DNAH8, BBS1, PANX2, ZBTB45, DPPA2, PADI3, ZNF513, AGAP11, C19orf12, ENGASE, TBC1D8, CAMSAP2, HOOK2, AURKB, KRT5, CARD11, KIF18A,
S1PR5, NKX2-3, GNA13, NAA11, NLRP2, FOXQ1, TRIP10, UPF3A, ID1, HOTAIRM1, KDM5B, CBLB, FMO3, ZNF385C, ZNF614, TRAF6, HLA-G, CDIN1, BCL9L, NIPA1, MMP25, PCSK4, TNFAIP2, COX7B2, ALOX12,
FSIP1, ZNF204P, HIPK3, GALM, GPN1, TRMT61B, PLIN5, VWDE, TXNRD3, USP35, ZNF44, USPL1, RHBDL2, PER1, DUOX2, COG6, ZNF137P, L3MBTL1, BRAT1, CXCL16, TIPE1, PLEKHA3, MUC20, AGRN, B3GALT4,
EGF, SYT5, LRRC57, ADGRE1, GNG13, INTS4, ZNF600, TCTN2, MAK, TPRXL, ZC3H11A, FOXF2, GTF3C2, C19orf18, PLEKHH2, SLITRK3, HFE, CNTNAP4, GSDMD, SRGAP3, DHRS3, APLP2, MAPK15, CCDC8, BUB1B,
DNAH2, RNF139, TENT4A, RAD9A, MBOAT1, SGCZ, DRC12, LOC400794, C4orf33, IFNLR1, PRSS16, SOSTDC1, MAN2B1, ENTPD2, CHP2, CDH10, SOS1, FAM182B, STARD13, ALOX15, FOXC1, KRT14, IFT140, OSGEPL1, EFNB3,
MYLK4, SYCP2L, ZNF497, NFE2L2, DLG5, ZNF324B, SMYD4, CHTF18, ZFP64, DUOX1, DLK2, PRKCI, NFKBIA, DERL2, BTN3A2, ZNF766, ZNF675, MMRN2, DENND2B, SCARA3, VSIR, SNX31, PHF1, CFAP57

Low expression (453):
RIC8A, UGGT1, ABCF2, GTF2A2, CDCA2, COX5A, DCTN5, PSMD6, LETM1, UBFD1, CCT6A, LOC100130992, USP39, DYNLT2, GSTCD, BET1L, AEN, FBXO22, NHLH1, DPPA4, PSMD13, SIRAL1, NUDT18, NOM1, TEFM,
MICU2, SF3B6, DUT, MAP2K1, SIRT3, RMC1, VPS53, GAK, CTBP1, DYNC2I1, CTPS1, LINC00410, RNF4, TIMM22, SECISBP2L, LOC100287015, FOXRED1, ARK2N, LYRM1, NDUFS1, MAP3K19, RNF14, ELOC, COPS2, ARIH2,
NAP1L4, TSSC4, NAA10, TXNL4A, C9, EIF3M, HSD17B4, CBX3P2, UQCC5, SKIC8, PSME3, NBAS, MRPL46, PDE12, URB1-DT, LEPROTL1, UBE3C, RPIA, MAEA, C7orf25, PIGW, TXNDC11, POLR1A, NDUFAB1, GTF2E2,
NLK, CENPO, MRPL57, PDE6B, SRPRB, DNLZ, ZBTB7C-AS2, ZNF398, COMMD10, CLDN18, FDPS, DACH2, SMC6, IL33, TRMT44, MRPS11, AAGAB, PIGG, SAP18, MRPL32, IPO7, BLOC1S4, RPS27L, PSMA5, FMC1,
RIF1, MAPK6, LOC100507600, SCAMP2, HNRNPAB, DDX1, STX18, ACTL9, MRPL19, RAD21L1, UBL7, MTMR6, POLR2I, ATP13A1, BTBD1, NUP58, METTL21C, KLHL18, PRELID1, KRCC1, ATOH7, HDHD2, RANBP6, TCF12, CLCN5,
SSBP1, SMIM12, SUCLG1, GNRH1, SLBP, LPL, COMMD4, UBE2F, PDSS1, TMEM207, MRPL23, MICOS10, YME1L1, VPS33B, GPATCH4, SPCS1, OR10H2, SDAD1, DMAC2, PPIL3, CCND3, VMA12, IFRD2, SNAPC5, ZNF180,
DTYMK, URB1, MAPKAP1, CAPNS1, TOR1A, CD200R1, TTLL11, PPARGC1A, GRM6, TMEM128, PIP4K2A, CUL1, EDC3, HDDC3, NOP14, CCT5, YBEY, SLC20A1, PRNT, EID1, RRS1, RHEB, GRPEL1, ABCA8, ATP6V0D1,
IP6K2, GALK2, PUM3, DDX46, ZNF3, CDK5, TADA2B, DYRK1A, PGP, CLN6, SLC39A12, DTD2, ELP6, MYH7, AP4E1, RRP36, CNDP2, ZNF576, MLLT10, LEO1, UBE2V2, USP8, HAUS1, UTP14A, TGDS,
ATRIP, LOC100505570, ATP6V0B, COMMD3, DEFB123, IPO5, CSK, ICE2, XPO4, WDR73, C6orf118, NME1, AP5M1, CNOT7, UBE2QL1, SLC25A26, SMG9, KRTCAP2, EIF2B2, MAEL, ABHD18, DMRTC2, CHCHD3, UQCRB, SNF8,
PSMC4, PTCD3, AMMECR1, PPP2CB, PDILT, RNF181, DPH2, RAB18, LINC00473, TTL, RNASE6, ARF4, ETF1, SACM1L, ZFP42, RHOB, KRT84, UBA3, ZNF572, HORMAD1, MOSPD1, ZNF786, MPP4, THRAP3, VPS37A,
ZNF282, ZNF271P, NEXN-AS1, DPP8, TBCB, RNASEH1, EIF4G2, CHCHD2, TPO, STYXL1, PIGM, ZNF146, PLGRKT, MINAR1, FASTKD2, LSM10, ZMYM5, PHAX, ING5, DCP1A, CHMP7, ALG13, SHQ1, PSPC1, ZMAT1,
THAP4, OPCML, NTMT1, IMMT, CCT6B, CYB561D2, URM1, ATMIN, GUCY1A2, ENSA, GABPB1-IT1, CDON, KCTD6, TOX3, CTBP1-DT, CPO, NSF, NCBP1, TSHR, CCT2, CHM, FASTK, WDR1, SNRPD1, CARF,
USP4, RRP9, TRAPPC8, TMEM150A, RCL1, RFX7, DNASE1, ASTN2, PSMA4, TCTA, DPH3, PTCD2, TSPAN3, CLRN1, ADCY2, PITPNA, ACSL6, TXNL1, IMP3, ADCK1, PRPF38B, ATP10A, AADACL2, TIMM8A, PSMA2,
NEK4, STOML1, HYAL3, CHSY1, PRRX1, ARPP19, NUP98, TMEM208, WDR82, PGK1, NICN1, SRD5A3, UHMK1, GPR180, CRLS1, C14orf39, FBXO33, DHX30, PTP4A1, ATG4B, C3orf38, CLK3, SLC66A1, CYLC2, TMEM151B,
DKFZp434L192, HTT, QRSL1, SRA1, POLE4, KIAA0232, ERCC8, MASTL, INTS10, TAF13, ALKBH6, DLGAP1, HIRA, LRRC59, ATG4A, MED1, TRIP4, ULK3, SMAD2, CSNK1G1, NARS1, ST7-AS2, NCAM1, ATG10, ENDOG,
ATAD2B, DPEP2, ATP5MF, CATSPERT, SPHK2, LPIN2, KLF1, NDUFB3, DNAJC30, ZBED5, AKIRIN1, MAPK1IP1L, C15orf40, NDUFAF4, TIPIN, LOC400099, SLC7A13, TIMM21, ANP32A, SCGN, RUNX1T1, GRP, FLAD1, YWHAH-AS1, NALF2,
CCDC66, FHL5, CASP14, TMEM33, CCR3, RBM15B, DNAJC1, LOC100507403, PSMA8, H2BC13, ACTR8, PPCDC, KRT35, PPP4R2, LANCL2, PPHLN1, MCTS1, RNF25, TEX22, TIGAR, CARS1, STK25, RIC3, MYOM1, THAP8,
CCDC81, CYP2C19, UTP11, CGGBP1, SBSPON, HIGD1A, ANKS1B, NT5DC4, SLC6A5, RIOK2, AFG1L, PEAK1, OR5P3, ZCCHC18, ENOX1, IRGM, ZMYND19, NDUFAF3, PTPRO, PRPS1L1, KAT14, REPIN1, TMUB1, MCL1, ABCA13,
C8orf58, ZNF235, HEATR3
